Organism: Homo sapiens
Source: Enrichr library ARCHS4 Kinases Coexp
Set type: genes whose expression correlates most with the named gene across public RNA-seq samples
Resource: http://amp.pharm.mssm.edu/archs4

Genes (299):
LGALS12, RBP4, PDK4, C1S, SEMA3G, PALM, CNOT12, SCD, TEAD1, ALDH4A1, CD36, MRAP, CYBRD1, LAMB2, TOM1L2, C1R, VPS13D, KLF9, CTNND1, PPP1R1A, PC, MTCL2, SOD3, LAMA2, GPT2,
MAOB, ECM2, ALDH2, SECISBP2L, CEBPA, ARHGEF17, NFIX, GPAM, TANC1, TAOK2, PIP4K2B, HERC2, FBLN2, ALDH1L1, FOXK1, PACS2, DST, TNS3, PRXL2A, AOX1, GPIHBP1, RP11-958N24.1, CHRDL1, BACE1, FZD4,
FABP4, MPRIP, TRIO, PKD1, GNB1, UBR3, RETSAT, ANO6, LRP5, AMOTL1, TMT1A, PLAAT5, PRRC2B, TNXB, ASPNAT, LAMA4, C1QTNF1, FASN, CTIF, ABCA8, SLIT3, GLUD1, ZCCHC14, FNDC4, SLC19A3,
CD300LG, C1orf115, C14orf180, BPNT2, HERC1, DGAT2, ZC3H7B, LYVE1, SYT7, TGFBR3, PCOLCE2, GPD1, FAM168A, MTUS1, MTSS2, LIFR, THRA, ADGRA2, TIMP4, JCAD, HUWE1, MTARC2, PLIN4, PHLDB1, BTNL9,
RP11-1212A22.1, AOC3, TMTC1, MAOA, RHOB, TLN2, GABARAPL1, MLXIPL, LPL, ATRN, PPARGC1A, PPARG, MCAM, SORT1, PALMD, MRAS, AQP1, ITIH5, TAOK1, NDST1, COBLL1, MGLL, FAM168B, PAM, AGPAT3,
SKI, RRBP1, LVRN, CIDEC, SERPING1, AQP7, ABLIM3, EHD2, PCYOX1, TBC1D16, LEP, CLMN, FBXO31, TNS2, WDFY3, ACADVL, CASKIN2, SASH1, TACC1, ATOH8, AQP7P1, SLC7A10, DOCK9, ADD1, SCARB2,
FP325317.1, SNED1, MRTFB, UBR4, PARVA, ATP2A2, KANK2, TBC1D9B, COL15A1, AKAP11, SYNPO, SNX19, ACSS2, YWHAG, NUMA1, ZBTB4, PDE4DIP, GALNT15, SHANK3, DOCK1, MICAL3, ATN1, KCNIP2, TNS1, CILP,
ITGA1, ZBTB47, MCF2L, SPTAN1, ACSL1, IL1R1, DPT, ACO1, SLC4A4, SETD7, EPB41L2, CD81, TIMP2, LRP1, LDHD, CMTM4, ATP9A, BCL2L2, PDZD2, LMTK2, LIPE, SGK2, BLTP1, EPAS1, ADIPOR2,
MBNL2, PDGFRB, ITGA7, RAB5B, SCARA5, KLF15, NEO1, DYNC1H1, ADCY5, SH3PXD2A, TRARG1, NID1, AFF4, AL513122.2, NFIC, PALM2AKAP2, ECHDC2, GBF1, KIF13A, EPHX1, TEF, ARHGEF12, CIDEA, ARHGAP35, A2M,
NCKAP1, ARHGAP20, ROCK2, PLIN1, HSD11B1, FHL1, RAPGEF3, ZHX3, MEGF8, PTPN11, PTPRB, TSPAN9, RP11-736N17.11, PXT1, ADGRF5, ADIPOQ, MYO1C, HSPA12B, KIF1B, AGTR1, RHOQ, MAP4, FMOD, MOCS1, NFE2L1,
NPR1, MTARC1, ADAMTS15, RAPGEF5, GYG2, MXRA7, PNPLA2, UNC13B, STBD1, SERPINF1, ECHDC3, ACOX1, CAV2, CDC42BPB, HTT, AC255361.1, KIF1C, PTPRM, PTPRS, H6PD, HDLBP, ACVR1C, WFS1, HIPK2, CRY2,
DDR2, DAB2IP, ATP2B4, ZCCHC24, ZZEF1, VKORC1L1, SPTBN1, PDXK, RTN4, ZNF664, SNX33, RERE, IL6ST, ANGPTL2, SORBS1, APP, BOK, SH3D19, WNK1, AGPAT2, HECTD4, ADH1B, HSPB6, DIP2C

Set: SIK2 human kinase ARCHS4 coexpression
